# GSK2656157

Organism: Homo sapiens
Source: Probes & Drugs

Targets (9):
- MAP3K2 (mitogen-activated protein kinase kinase kinase 2): inhibitor
- EIF2AK2 (eukaryotic translation initiation factor 2 alpha kinase 2): biochemical pActivity 6.04
- EIF2AK4 (eukaryotic translation initiation factor 2 alpha kinase 4): biochemical pActivity 5.47
- RIPK1 (receptor interacting serine/threonine kinase 1): inhibitor; biochemical pActivity 7.16
- EIF2AK3 (eukaryotic translation initiation factor 2 alpha kinase 3): inhibitor; biochemical pActivity 9.1; cellular pActivity 7.61
- AXL (AXL receptor tyrosine kinase): inhibitor; biochemical pActivity 6.3
- CYP2C9 (cytochrome P450 family 2 subfamily C member 9): biochemical pActivity 4.61
- CYP3A4 (cytochrome P450 family 3 subfamily A member 4): biochemical pActivity 4.71
- EIF2AK1 (eukaryotic translation initiation factor 2 alpha kinase 1): inhibitor; biochemical pActivity 6.12
